Organism: Homo sapiens
Source: Harmonizome dataset Pathway Commons Protein-Protein Interactions
Set type: interacting protein
Association: protein-protein associations from low-throughput or high-throughput protein-protein interaction data
Measurement: association by data aggregation

Genes (8):
- UBC (ubiquitin C)
- LACTB2 (lactamase beta 2)
- NRF1 (nuclear respiratory factor 1)
- CPLX1 (complexin 1)
- ELAVL1 (ELAV like RNA binding protein 1)
- LAGE3 (L antigen family member 3)
- NEDD8 (NEDD8 ubiquitin like modifier)
- SUMO1 (small ubiquitin like modifier 1)

Gene list: NDRG3
NDRG family member 3.  (NCBI Entrez Gene Database, 57446)
Link: http://www.ncbi.nlm.nih.gov/gene/57446
